Gene list: saposin
Species: Homo sapiens
Database: Harmonizome dataset GeneRIF Biological Term Annotations
Description: Any of a group of peptide cofactors of enzymes for the lysosomal degradation of sphingolipids. They stimulate various enzymes, including glucosylceramidase, galactosylceramidase, cerebroside-sulfatase, alpha-galactosidase, beta-galactosidase, and sphingomyelin phosphodiesterase. (Gene Ontology, GO_0030290)
Set type: biological term
Association: gene-biological term associations from literature-supported statements describing functions of genes
Measurement: association by literature curation

Genes (9):
- AR (androgen receptor)
- ARSA (arylsulfatase A)
- CASP14 (caspase 14)
- CD1B (CD1b molecule)
- CD1D (CD1d molecule)
- GBA1 (glucosylceramidase beta 1)
- PRSS3 (serine protease 3)
- PSAP (prosaposin)
- SNCA (synuclein alpha)
